Organism: Dictyostelium discoideum
Source: Gene Ontology annotations
Aspect: biological process
Evidence codes: IMP mutant phenotype

Genes annotated directly (1):
- DDB_G0293544 (centrosomal protein 248 kDa): acts upstream of or within, IMP (has input sun1; has input abpD) PMID:19692569

Further genes annotated to more specific terms (3):
- DDB_G0279045 (hypothetical protein)
- nup155 (nucleoporin 155)
- nup54 (nucleoporin 54)

GO term: protein localization to nuclear envelope
A process in which a protein is transported to, or maintained at, a location within a nuclear envelope.
Identifier: GO:0090435
Synonyms: protein localization in nuclear envelope
Parent terms: is a protein localization to nucleus
Child terms with annotated genes: protein localization to nuclear inner membrane (3)
